Organism: Homo sapiens
Source: CellMarker 2.0
Tissue: Gonad
Condition: normal

Marker genes (1):
- POU5F1 (POU class 5 homeobox 1): experiment (PMID 29393262)

Cell type: Gonocyte, Gonad
Cell Ontology: CL:0000670
Papers: Androgen Insensitivity Syndrome at Prepuberty: Marked Loss of Spermatogonial Cells at Early Childhood and Presence of Gonocytes up to Puberty. Sexual development : genetics, molecular biology, evolution, endocrinology, 2018 (PMID 29393262)
